insulin catabolic process
Danio rerio, Gene Ontology annotations

The chemical reactions and pathways resulting in the breakdown of insulin.

Identifier: GO:1901143
Synonyms: insulin breakdown; insulin catabolism; insulin degradation
Parent terms: is a protein catabolic process; is a insulin metabolic process
Aspect: biological process
Evidence codes: IBA biological aspect of ancestor

Genes annotated directly (2):
- ela2 (elastase 2): involved in, IBA
- ide (insulin degrading enzyme): involved in, IBA
